# potassium channel activity

Organism: Mus musculus
Source: Gene Ontology annotations
Aspect: molecular function
Evidence codes: IBA biological aspect of ancestor; IDA direct assay; IEA electronic annotation; IGI genetic interaction; IMP mutant phenotype; ISO sequence orthology; ISS sequence or structural similarity

Enables the energy-independent facilitated diffusion of a potassium ion through a transmembrane aqueous pore or channel.

Genes annotated directly (28):
- Abcc9 (ATP-binding cassette, sub-family C member 9): contributes to, IMP PMID:20656890; IBA; IEA; ISO | enables, IMP (occurs in vascular associated smooth muscle cell) PMID:16456098; IMP PMID:33529173
- Aqp1 (aquaporin 1): enables, ISS; IEA; ISO
- Kcne3 (potassium voltage-gated channel, Isk-related subfamily, gene 3): enables, ISS PMID:10219239
- Kcne4 (potassium voltage-gated channel, Isk-related subfamily, gene 4): enables, ISS PMID:10219239
- Kcnj10 (potassium inwardly-rectifying channel, subfamily J, member 10): enables, IDA PMID:9647694
- Kcnj13 (potassium inwardly-rectifying channel, subfamily J, member 13): enables, IDA (part of potassium ion transmembrane transport) PMID:31056263; IEA
- Kcnj15 (potassium inwardly-rectifying channel, subfamily J, member 15): enables, IDA PMID:9882736
- Kcnj6 (potassium inwardly-rectifying channel, subfamily J, member 6): enables, IDA PMID:20393461
- Kcnk1 (potassium channel, subfamily K, member 1): enables, IDA PMID:15540117; IEA; ISO
- Kcnk4 (potassium channel, subfamily K, member 4): enables, IEA; ISS; ISO
- Kcnk6 (potassium inwardly-rectifying channel, subfamily K, member 6): enables, IEA; ISS; ISO
- Kcnk7 (potassium channel, subfamily K, member 7): enables, IEA; ISS PMID:10894943
- Kcnma1 (potassium large conductance calcium-activated channel, subfamily M, alpha member 1): enables, IGI with Kcnn4 (occurs in acinar cell; occurs in parotid gland) PMID:16873365; IMP (occurs in cochlear inner hair cell; occurs in organ of Corti) PMID:17135251
- Kcnmb2 (potassium large conductance calcium-activated channel, subfamily M, beta member 2): enables, ISO; IEA
- Kcnmb4 (potassium large conductance calcium-activated channel, subfamily M, beta member 4): enables, ISS PMID:10804197
- Kcnn4 (potassium intermediate/small conductance calcium-activated channel, subfamily N, member 4): enables, IGI with Kcnma1 (occurs in acinar cell; occurs in parotid gland) PMID:16873365
- Kcnq2 (potassium voltage-gated channel, subfamily Q, member 2): enables, IMP (occurs in peripheral nerve) PMID:14762142; IGI with Kcnq3 PMID:23716673; IEA
- Kcnq3 (potassium voltage-gated channel, subfamily Q, member 3): enables, IMP (occurs in pyramidal neuron; occurs in hippocampus CA1) PMID:19060215; IGI with Kcnq2 PMID:23716673; IEA
- Kcnt1 (potassium channel, subfamily T, member 1): enables, ISO; IEA
- Kcnu1 (potassium channel, subfamily U, member 1): enables, IMP (occurs in sperm) PMID:25675513; IDA PMID:9452476; ISS; IBA; 1 more
- Lrrc52 (leucine rich repeat containing 52): enables, IMP (occurs in sperm) PMID:25675513
- Mcoln1 (mucolipin 1): enables, IDA PMID:17989217
- Mcoln3 (mucolipin 3): enables, IDA PMID:17989217
- Pkd2 (polycystin 2, transient receptor potential cation channel): enables, IDA PMID:12640140; IDA PMID:29443690; IBA; IEA; 1 more
- Tmem175 (transmembrane protein 175): enables, IEA; ISS; ISO
- Tmem38a (transmembrane protein 38A): enables, IDA (occurs in skeletal muscle) PMID:17611541; IEA; ISS; IBA
- Tmem38b (transmembrane protein 38B): enables, IEA; ISS; IBA
- Trpm5 (transient receptor potential cation channel, subfamily M, member 5): enables, IDA PMID:12842017; IDA PMID:14657398

Genes annotated directly: enables, ISO (10):
Abcc8, Fxyd4, Kcna4, Kcnd2, Kcnd3, Kcnh2, Kcnh7, Kcnq1, Kcnt2, Kcnv1

Genes annotated directly: enables, IEA (6):
- Kcnk18 (potassium channel, subfamily K, member 18)
- Kcnk5 (potassium channel, subfamily K, member 5)
- Kcnk3 (potassium channel, subfamily K, member 3)
- Kcnq5 (potassium voltage-gated channel, subfamily Q, member 5)
- Kcnq4 (potassium voltage-gated channel, subfamily Q, member 4)
- Kcnk2 (potassium channel, subfamily K, member 2)

Genes annotated directly: enables, IEA; ISO (7):
Kcnj1, Kcnk10, Kcnk12, Kcnk13, Kcnk16, Kcnk9, P2rx7

Shown not to apply (1):
- Kcnk15 (potassium channel, subfamily K, member 15): enables, ISO

Complexes and other annotated entities (1):
- Inward rectifying potassium channel complex, Kir6.2-SUR1: enables, ISS

Further genes annotated to more specific terms (70):
Ccdc51, Cnga2, Gria2, Grik1, Grik2, Grik3, Grik4, Grik5, Hcn1, Hcn2, Hcn3, Hcn4, Kcna1, Kcna10, Kcna2, Kcna3, Kcna5, Kcna6, Kcna7, Kcnab1, Kcnab2, Kcnab3, Kcnb1, Kcnb2, Kcnc1,
Kcnc2, Kcnc3, Kcnc4, Kcnd1, Kcne1, Kcne2, Kcne5, Kcnf1, Kcng1, Kcng2, Kcng3, Kcng4, Kcnh1, Kcnh3, Kcnh4, Kcnh5, Kcnh6, Kcnh8, Kcnip2, Kcnj11, Kcnj12, Kcnj14, Kcnj16, Kcnj2, Kcnj3,
Kcnj4, Kcnj5, Kcnj8, Kcnj9, Kcnmb1, Kcnmb3, Kcnn1, Kcnn2, Kcnn3, Kcns1, Kcns2, Kcns3, Kcnv2, Lrrc26, Lrrc38, Lrrc55, Pkd2l1, Scn2b, Snap25, Tmem43

Identifier: GO:0005267
Parent terms: is a monoatomic cation channel activity; is a potassium ion transmembrane transporter activity
Child terms with annotated genes: intracellular sodium-activated potassium channel activity (2); voltage-gated potassium channel activity (97); calcium-activated potassium channel activity (12); kainate selective glutamate receptor activity (6); potassium ion leak channel activity (12); mitochondrial ATP-gated potassium channel activity (1); chloride-activated potassium channel activity (2); mechanosensitive potassium channel activity (3)
